Gene list: PMC5629025-elife-27159-fig1-data1.xlsx-Direct AR Target genes-Control Only Genes AR
Species: Homo sapiens
Database: Enrichr library Rummagene transcription factors
Study: PMC5629025
Set type: gene sets mined from supplementary tables of open-access papers
Resource: https://rummagene.com/

Genes (355):
ABCB11, ABHD3, ACAA1, ACACB, ACAD8, ACADL, ACOT9, ACOX3, ACSL3, ACSM1, ACVR2A, ADAMTS1, ADH1A, ADH1B, ADH1C, ADRB1, AHNAK, ALB, ALDH1A1, ALDH1A3, ALPK2, ANKH, ANTXR1, ANXA2, ANXA2P2,
APLN, AR, ARHGAP28, ARHGAP29, ARL15, ASAH1, ATF3, ATG16L2, ATOH8, ATOSA, ATOSB, ATP1A2, ATP2B1, ATP8A1, ATP8B2, AUTS2, B2M, B3GAT1, B4GALT1, BCL2L1, BEST3, BHLHE41, BIN1, BMP6, BMPR1B,
BMX, BOK, C1QTNF3, CADM1, CADPS2, CALU, CAPN2, CBLL1, CBLL2, CCDC149, CCDC83, CD83, CDCA7, CDCA7L, CDH26, CDK2AP2, CDKN1A, CDKN2A, CDKN2B, CDR2, CDYL2, CFAP69, CHD3, CHKA, CHML,
CITED2, CLDN12, CMPK2, CNKSR3, COL2A1, COLGALT2, CPEB3, CPEB4, CTTN, CYP2J2, CYTH1, DAPK1, DCDC2, DIXDC1, DNAJC12, DPYSL5, DSC1, EAF2, EBF2, ECI2, EDEM1, EEF2K, EIF2AK3, ELOVL5, EPS15,
ETNK2, EXOC8, EXPH5, EXTL2, EYA2, F2RL1, F5, FAM111A, FAM117B, FAM13C, FAM234B, FFAR2, FIGNL1, FLNB, FNDC3B, FOXO3, FOXQ1, FRMD3, FRY, G3BP2, GASK1B, GC, GCNT2, GDF15, GFM1,
GLCCI1, GLRX, GLUL, GNMT, GOLGA3, GOSR2, GP2, GPER1, GRAMD2A, GRB10, GRHL2, GRIP1, GTF2E2, GTF3C6, HES1, HGD, HMGCR, HMGCS1, HMGCS2, HOXC13, HSD17B4, HSD3B1, HSD3B2, IGFBP3, IGSF3,
INPP4B, IP6K3, IQUB, ISG20, JAKMIP1, KANSL1L, KBTBD11, KCNH2, KCNN3, KCTD1, KDM6A, KIAA0232, KIF13B, KLF4, KLF5, KLF6, KLHL13, KMT5A, KRT16, KRT8, LGALSL, LGI2, LIFR, LRCH1, LRIG1,
LRIG3, LRRC4C, LRRFIP2, MAF, MAN1A1, MANBA, MANEA, MANF, MAOA, MAP1B, MAP2K4, MAP3K6, MAP7, MATN2, MCTP1, MEIS1, MIA3, MNMIP1, MPC2, MRPS18A, NAMPT, NCAM2, NDFIP2, NEURL1, NFATC2,
NHERF2, NRP1, NTAQ1, OTULIN, PAK1IP1, PALMD, PAQR5, PARD3B, PDE3A, PDIA5, PDLIM5, PEG10, PER1, PFKFB2, PGAP1, PGM3, PICALM, PICK1, PIGZ, PIK3R1, PKIB, PKNOX2, PLA2G4E, PLEKHB2, PLEKHG3,
PLEKHH1, PLOD2, PLPPR1, PNPLA8, PPFIA2, PPP1CB, PPP2CB, PRDM4, PREX1, PRUNE2, PTGS1, PTK7, PTP4A3, PTPN1, PTPN21, PTPRM, PTPRU, PWWP3B, RASL11B, RAVER2, RDH10, RHOB, RIT2, RNF144A, RNF144B,
ROR1, RRBP1, RREB1, SC5D, SCUBE2, SDK1, SEC24B, SEC24D, SEC61A1, SELENOP, SELENOS, SEMA6D, SEPTIN11, SERP1, SFXN5, SGK1, SGMS1, SIPA1L2, SLAIN2, SLC15A2, SLC16A10, SLC25A48, SLC27A2, SLC2A14, SLC2A3,
SLC30A4, SLC38A2, SLC7A2, SLIT3, SLITRK6, SMOC2, SMPD2, SNAPC1, SOCS2, SORD, SORL1, SOWAHB, SPOCK1, SPRY1, SPRY2, SRGAP3, SRM, SSBP2, ST7, STARD4, STEAP1, STEAP1B, STK17B, STK3, STXBP5L,
STYK1, SYNM, SYT17, TARBP1, TBXAS1, TCIM, TENT5C, TFEB, THRB, THUMPD1, TIPARP, TLR5, TM4SF1, TMEM117, TMEM125, TMEM164, TMEM62, TMEM87B, TMPRSS11E, TMTC2, TNFSF15, TOM1L2, TP53INP1, TPM1, TRAM1,
TRIB1, TRIM2, TSC22D1, TSPAN3, TTN, TUBA3C, TUBA3D, UBE2J1, UGT2B10, UGT2B11, UGT2B15, UGT2B17, UGT2B28, UGT2B4, UGT2B7, USP10, USP18, USP41P, VDR, VEGFA, VPS26B, VSTM2A, WDFY2, WDR41, WNT5A,
WWP1, YRDC, ZBTB16, ZDHHC9, ZNF18
